Organism: Pseudomonas aeruginosa PAO1
Source: Gene Ontology annotations
Aspect: cellular component
Evidence codes: IBA biological aspect of ancestor; IDA direct assay; IEA electronic annotation; ISS sequence or structural similarity

Genes annotated directly (17):
- pvdE (pyoverdine biosynthesis protein PvdE): part of, IBA; IEA
- PA3187: part of, IEA; IBA
- PA5094: part of, IBA
- PA3891: part of, IDA PMID:17660277
- PA3889 (ABC transporter): part of, IEA; ISS PMID:17660277
- PA3236 (glycine betaine-binding protein): part of, IDA PMID:19919675; IEA
- PA3828 (hypothetical protein): part of, IEA; IBA
- znuC (zinc transporter ZnuC): part of, IBA
- PA5376: part of, IDA PMID:19919675; IBA
- PA2408: part of, IBA
- PA5095 (ABC transporter permease): part of, IBA; IEA
- PA5378 (hypothetical protein): part of, IDA PMID:19919675; IEA
- PA3890 (ABC transporter permease): part of, IEA; ISS PMID:17660277
- PA5388 (hypothetical protein): part of, IDA PMID:19919675; IEA
- PA5377 (ABC transporter permease): part of, IDA PMID:19919675; IBA; IEA
- PA0030 (hypothetical protein): part of, IEA; ISS PMID:23763788
- PA3827 (hypothetical protein): part of, IEA; IBA

Genes annotated directly: part of, IEA (99):
- hisM (histidine ABC transporter permease HisM)
- PA4500 (ABC transporter)
- PA3448 (ABC transporter permease)
- PA4143 (toxin transporter)
- modB (molybdenum ABC transporter permease ModB)
- PA0204 (ABC transporter permease)
- PA5096 (ABC transporter)
- PA1809 (ABC transporter permease)
- hisQ (histidine ABC transporter permease HisQ)
- potC (polyamine ABC transporter permease PotC)
- PA2059 (ABC transporter permease)
- PA3188 (sugar ABC transporter permease)
- PA1341 (amino acid ABC transporter permease)
- hitB (iron (III)-transporter permease HitB)
- PA2339 (binding-protein-dependent maltose/mannitol transport protein)
- PA2351 (ABC transporter permease)
- pstA (phosphate ABC transporter permease)
- PA3211 (ABC transporter permease)
- PA3315 (phosphonates ABC transporter permease)
- PA4497 (ABC transporter)
- PA2203 (amino acid permease)
- PA3228
- potA2
- spuG (polyamine transporter PotH)
- PA1810 (ABC transporter)
- PA3938 (taurine-binding protein)
- PA5154 (ABC transporter permease)
- PA0206
- PA1257 (amino acid ABC transporter permease)
- PA2307 (ABC transporter permease)
- PA2058 (ABC transporter)
- PA1340 (amino acid ABC transporter permease)
- PA5155 (amino acid ABC transporter permease)
- aotQ (arginine/ornithine ABC transporter permease AotQ)
- PA2341
- PA0326
- PA5504 (D-methionine ABC transporter)
- potB (polyamine ABC transporter permease PotB)
- PA5075 (ABC transporter permease)
- PA5216 (iron ABC transporter substrate-binding protein)
- PA1113
- PA0606 (ABC transporter permease)
- PA0325 (ABC transporter permease)
- PA3383 (phosphonate ABC transporter substrate-binding protein)
- PA4194 (ABC transporter permease)
- PA5231
- PA5230 (ABC transporter permease)
- PA3443 (ABC transporter permease)
- cysT (sulfate transporter CysT)
- PA0185 (ABC transporter permease)
- PA4502 (ABC transporter)
- aotM (arginine/ornithine ABC transporter permease AotM)
- PA0860
- PA3189 (sugar ABC transporter permease)
- PA3254
- spuH (polyamine transporter PotI)
- PA4222
- PA1258 (ABC transporter permease)
- PA0313 (L-cysteine ABC transporter protein YecS)
- PA5103 (hypothetical protein)
- PA2202 (amino acid permease)
- PA2060 (ABC transporter permease)
- PA3512 (ABC transporter permease)
- PA2811 (ABC transporter permease)
- wzm (LPS efflux transporter membrane protein)
- cysA
- PA3253 (ABC transporter permease)
- PA4193 (ABC transporter permease)
- PA3252 (ABC transporter permease)
- PA3936 (taurine ABC transporter permease)
- spuF (polyamine transporter PotG)
- PA4455 (ABC transporter permease)
- PA3316 (ABC transporter permease)
- pstC (phosphate ABC transporter permease)
- PA5317 (dipeptide ABC transporter substrate-binding protein)
- PA2409 (ABC transporter permease)
- PA3313 (hypothetical protein)
- znuB (zinc ABC transporter permease)
- PA4461
- PA2295 (ABC transporter permease)
- PA2327 (ABC transporter permease)
- hasD (transporter HasD)
- PA0324 (ABC transporter permease)
- PA1876
- PA4223
- PA3888 (ABC transporter permease)
- cysW (sulfate transporter CysW)
- phnE (phosphonate transporter PhnE)
- PA1811 (solute-binding protein)
- PA0603
- PA3538
- PA1808 (ABC transporter permease)
- PA2340 (binding-protein-dependent maltose/mannitol transport protein)
- PA4496 (ABC transporter)
- PA0605 (ABC transporter permease)
- PA4504 (ABC transporter permease)
- PA2678 (ABC transporter permease)
- PA4503 (ABC transporter permease)
- PA0205 (ABC transporter permease)

Further genes annotated to more specific terms (2):
PA4045, wzt

GO term: ATP-binding cassette (ABC) transporter complex
A complex for the transport of metabolites into and out of the cell, typically comprised of four domains; two membrane-associated domains and two ATP-binding domains at the intracellular face of the membrane, that form a central pore through the plasma membrane. Each of the four core domains may be encoded as a separate polypeptide or the domains can be fused in any one of a number of ways into multidomain polypeptides. In Bacteria and Archaebacteria, ABC transporters also include substrate binding proteins to bind substrate external to the cytoplasm and deliver it to the transporter.
Identifier: GO:0043190
Parent terms: is a ATPase dependent transmembrane transport complex; is a plasma membrane protein complex
Child terms with annotated genes: ATP-binding cassette (ABC) transporter complex, transmembrane substrate-binding subunit-containing (1); ATP-binding cassette (ABC) transporter complex, substrate-binding subunit-containing (2); maltose transport complex (1); cobalamin transport complex (1)
